# decreased circulating antithrombin level

Organism: Mus musculus
Source: Mouse Genome Informatics, Mammalian Phenotype annotations of single-gene genotypes

lower than normal levels of the family of glycoproteins which neutralize the ability of thrombin to promote blood coagulation; low levels are associated with vein thrombosis and pulmonary embolism

Genes whose perturbation gives this phenotype (2):
- Txnip (thioredoxin interacting protein): Txnip<tm1Jjy>/Txnip<tm1Jjy> PMID:16254043
- Pmm2 (phosphomannomutase 2): Pmm2<tm1.1Jins>/Pmm2<tm2.1Jins> PMID:27053713

Identifier: MP:0012325
Synonyms: reduced circulating antithrombin level
Parent terms: is a abnormal circulating antithrombin level; is a decreased circulating protein level
